Organism: Homo sapiens
Source: miEAA, miRTarBase mature

microRNAs (1):
- hsa-miR-193b-3p

microRNA set: HSBP1P2
